# regulation of siRNA processing

Organism: Macaca mulatta
Source: Gene Ontology annotations
Aspect: biological process
Evidence codes: IEA electronic annotation

Any process that modulates the frequency, rate or extent of siRNA processing.

Genes annotated directly (1):
- TARBP2 (TARBP2 subunit of RISC loading complex): involved in, IEA

Identifier: GO:0070921
Synonyms: regulation of chromatin silencing by small RNA, production of siRNA; regulation of production of siRNA involved in chromatin silencing by small RNA; regulation of production of siRNA involved in RNA interference; regulation of RNA interference, production of siRNA
Parent terms: is a regulation of regulatory ncRNA processing
Regulates: regulates siRNA processing
